Organism: Homo sapiens
Source: LncTarD

Positively regulated targets (1):
- KDR (kinase insert domain receptor): Chondrosarcoma, ceRNA(miR-2355-5p), cell proliferation(+);cell migration(+);angiogenesis(+); PMID 32368088

Regulator (lncRNA or gene): RAMP2-AS1 (RAMP2 antisense RNA 1)
